Organism: Drosophila melanogaster
Source: FlyEnrichr library GO Biological Process 2018
Set type: genes annotated to a Gene Ontology biological process

Genes (50):
Abi Act57B Ank2 atl beag beta4GalNAcTA C1GalTA Ca-beta CaMKII CCKLR-17D1 cin cmpy CrebB Cul5 DIP-gamma dlp dpr11 Dsk Fas2 Fmr1 Frq1 Frq2 futsch Gad1 Galphas
gbb Gem3 Hem Lrrk mGluR Mon1 Nedd4 Neto Nlg1 Nlg3 nsl1 rg rut S6kII sff Smn Smu1 stj Syx18 TBPH unc-104 unc-13 Vap33 wit wrd

Gene list: neuromuscular junction development (GO:0007528)
